Set: Pilotto syndrome
Species: Homo sapiens
Database: Enrichr library Rare Diseases AutoRIF ARCHS4 Predictions
Set type: genes associated with a disease
Resource: https://amp.pharm.mssm.edu/geneshot/

Genes (200):
TAOK2, TCIRG1, ANAPC2, FCGRT, SLC2A6, RXRA, FHOD1, TLN1, DOT1L, LILRB5, SPSB1, MMP19, PRKACA, TBC1D2B, IFNGR2, TYMP, ACP2, EMILIN2, FTL, TMEM127, RNASE1, RASSF4, HMOX1, GRN, LHFPL2,
LAMP1, ARHGEF10L, VAC14, CLCN7, SPHK1, PILRA, SLC15A3, FLVCR2, SDF4, ZNF710, PTPN1, RAB35, LILRB2, CXCL16, CD14, CTSB, MAFG, AMPD3, TPP1, GAA, ICAM1, PSAP, RAB7B, LRP1, PLA2G7,
CYFIP1, EHBP1L1, SLC49A3, CXCL3, TNFAIP2, SLC36A1, FPR3, NR1H3, NPC2, KCNQ1, CREG1, PLXND1, GPNMB, RELB, MS4A7, NINJ1, USF2, MGAT1, CTSH, C3AR1, CAPG, HK3, SLC43A2, MMP9, CYBB,
HEXB, AP5B1, ARHGEF11, TICAM1, RAB5C, EPB41L3, INPPL1, SRC, ARAP1, ABCD1, SLCO2B1, SIGLEC1, IL1RN, IL10RA, ANXA11, TMBIM1, WI2-1896O14.1, GPR84, LACTB, ACP5, GM2A, BCL3, MAN2B1, FBP1, SLAMF8,
UNC93B1, CTSD, PLAUR, GNAI2, ENG, VSIG4, STAB1, CCRL2, LILRB4, ZC3H12A, TNS3, TNFRSF1B, DPP7, ADAP2, CLEC5A, CYP1B1, IER3, NUCB1, PIK3R5, CEBPB, ARHGEF2, TRPM2, CTSZ, OGDH, HCK,
KIAA0930, OSCAR, PLEKHO2, GRINA, FUCA1, PIM3, CYP27A1, GAK, CD68, MAFB, C5AR1, CD163, OGFR, SBNO2, TOM1, PNPLA6, ABHD12, CCR1, PPP1R12C, FAM20C, GNS, TNIP1, TRIP10, RAB20, PI4K2A,
CSF1R, TMEM51, SQOR, CTSL, SLC37A2, CMKLR1, SPI1, MAPKAPK2, FURIN, FOLR2, PKD2L1, NAGLU, ARHGAP31, PLEKHM2, CHMP4B, METRNL, IFI30, SLC8B1, RNF19B, TNFRSF14, KCNK13, ZMYND15, PFKFB3, C1QA, SIRPA,
LGMN, C1QC, PLD3, WDR81, EHD1, DNASE1L1, NPL, ADA2, TYROBP, GRAMD1A, PDE4DIP, TSPAN4, CCL2, MSC, CCR5, TPCN1, DNM2, MS4A4A, SIGLEC9, ASAH1, MYO9B, AMDHD2, NFKB2, TREM2, RAPGEF1
